Gene list: ABplap(WBbt:0006096)
Species: Caenorhabditis elegans
Database: WormEnrichr library Anatomic Associations WormBase 2018
Set type: genes associated with an anatomical structure

Genes (18):
ceh-13, ceh-16, ceh-43, cnd-1, egl-18, elt-6, inx-3, mes-3, mrg-1, nhr-2, plp-1, scc-1, sdz-33, sdz-36, sdz-4, sun-1, ten-1, unc-40
